Compound: SPERMINE
Species: Homo sapiens
Database: Probes & Drugs

Targets (36):
- CA12 (carbonic anhydrase 12): biochemical pActivity 4.56
- CA13 (carbonic anhydrase 13): biochemical pActivity 4.65
- CA14 (carbonic anhydrase 14): inhibitor; biochemical pActivity 6.07
- CA15: biochemical pActivity 4.13
- CA2 (carbonic anhydrase 2): biochemical pActivity 4.08
- CA4 (carbonic anhydrase 4): inhibitor; biochemical pActivity 8.0
- CA5A (carbonic anhydrase 5A): biochemical pActivity 6.08
- CA5B (carbonic anhydrase 5B): biochemical pActivity 6.08
- CA6 (carbonic anhydrase 6): inhibitor; biochemical pActivity 6.0
- CA7 (carbonic anhydrase 7): biochemical pActivity 6.15
- CA9 (carbonic anhydrase 9): inhibitor; biochemical pActivity 4.88
- CASP2 (caspase 2): biochemical pActivity 5.07
- CASR (calcium sensing receptor): agonist
- CHRM1 (cholinergic receptor muscarinic 1): biochemical pActivity 6.05
- CYP1A2 (cytochrome P450 family 1 subfamily A member 2): biochemical pActivity 4.8
- CYP2C19 (cytochrome P450 family 2 subfamily C member 19): biochemical pActivity 5.1
- F13A1 (coagulation factor XIII A chain): biochemical pActivity 4.0
- FFP: biochemical pActivity 4.0
- GRIN1 (glutamate ionotropic receptor NMDA type subunit 1): inhibitor; biochemical pActivity 5.7
- GRIN2A (glutamate ionotropic receptor NMDA type subunit 2A): biochemical pActivity 5.28
- GRIN2B (glutamate ionotropic receptor NMDA type subunit 2B): biochemical pActivity 4.09
- GRIN2C (glutamate ionotropic receptor NMDA type subunit 2C): biochemical pActivity 5.28
- GRIN2D (glutamate ionotropic receptor NMDA type subunit 2D): biochemical pActivity 5.28
- GRIN3A (glutamate ionotropic receptor NMDA type subunit 3A): biochemical pActivity 5.28
- GRIN3B (glutamate ionotropic receptor NMDA type subunit 3B): biochemical pActivity 5.28
- HSD17B10 (hydroxysteroid 17-beta dehydrogenase 10): biochemical pActivity 4.4
- KCNJ2 (potassium inwardly rectifying channel subfamily J member 2): antagonist; biochemical pActivity 9.1
- KCNJ4 (potassium inwardly rectifying channel subfamily J member 4): antagonist
- MAPT (microtubule associated protein tau): biochemical pActivity 5.15
- PMP22 (peripheral myelin protein 22): biochemical pActivity 4.17
- RECQL (RecQ like helicase): biochemical pActivity 4.5
- THPO (thrombopoietin): biochemical pActivity 5.1
- TRPM4 (transient receptor potential cation channel subfamily M member 4): antagonist; biochemical pActivity 4.2
- TRPM5 (transient receptor potential cation channel subfamily M member 5): blocker
- TRPM7 (transient receptor potential cation channel subfamily M member 7): inhibitor; biochemical pActivity 5.64
- UBE2N (ubiquitin conjugating enzyme E2 N): biochemical pActivity 4.82
